Disease: drug psychosis
Species: Xenopus laevis
Database: Alliance of Genome Resources disease annotations
Identifier: DOID:1742
Synonyms: drug-induced psychosis; drug-induced psychotic disorder
Parent terms: is a drug-induced mental disorder
Evidence codes: IEA electronic annotation

Associated genes (9):
- gad1.S (glutamate decarboxylase 1 S homeolog): implicated via orthology, IEA based on GAD1 (Hsa)
- slc1a2.L (solute carrier family 1 member 2 L homeolog): implicated via orthology, IEA based on SLC1A2 (Hsa)
- gad2.L (glutamate decarboxylase 2 L homeolog): implicated via orthology, IEA based on GAD2 (Hsa)
- gad1.L (glutamate decarboxylase 1 L homeolog): implicated via orthology, IEA based on GAD1 (Hsa)
- oprm1.L (opioid receptor, mu 1 L homeolog): implicated via orthology, IEA based on OPRM1 (Hsa)
- gad1.2.L (glutamate decarboxylase 1 (brain, 67kDa), gene 2 L homeolog): implicated via orthology, IEA based on GAD1 (Hsa)
- slc1a2.S (solute carrier family 1 member 2 S homeolog): implicated via orthology, IEA based on SLC1A2 (Hsa)
- oprm1.S (opioid receptor, mu 1 S homeolog): implicated via orthology, IEA based on OPRM1 (Hsa)
- gad1.2.S (glutamate decarboxylase 1 (brain, 67kDa), gene 2 S homeolog): implicated via orthology, IEA based on GAD1 (Hsa)
